microRNA set: SGSH
Species: Homo sapiens
Database: miEAA, miRTarBase mature

microRNAs (3):
- hsa-miR-30a-3p
- hsa-miR-30e-3p
- hsa-miR-941
